X-linked cone-rod dystrophy 3
Rattus norvegicus, Rat Genome Database disease ontology annotations

A cone-rod dystrophy that has material basis in mutation in the CACNA1F gene on chromosome Xp11.

Identifier: DOID:0111007
Synonyms: CORDX3
Parent terms: is a cone-rod dystrophy; is a X-linked recessive disease
Evidence codes: ISO sequence orthology

Genes annotated directly (1):
- Cacna1f (calcium voltage-gated channel subunit alpha1 F): ISO from CTD; ISO from OMIM; ISO from ClinVar PMID:11281458; 1 more
